Organism: Homo sapiens
Source: DoRothEA, low-confidence levels D and E
Confidence scale: A (highest, curated) to E (lowest, predicted from motifs or co-expression)

Confidence D, negative mode of regulation (3):
- PTGER2 (prostaglandin E receptor 2)
- PTPA (protein phosphatase 2 phosphatase activator)
- PTGS2 (prostaglandin-endoperoxide synthase 2)

Confidence D, positive mode of regulation (1):
- CDKN2A (cyclin dependent kinase inhibitor 2A)

Transcription factor: SETBP1 (SET binding protein 1)
